Organism: Caenorhabditis elegans
Source: WormEnrichr library Coexpression Predicted GO Molecular Function 2018
Set type: genes predicted for the term from their co-expression with genes already linked to it

Genes (50):
- apc-1 (Anaphase-promoting complex subunit 1)
- fcd-2 (FANCD2)
- plk-1 (Serine/threonine-protein kinase plk-1)
- pbrm-1 (Bromo domain-containing protein;HMG box domain-containing protein)
- cyd-1 (G1/S-specific cyclin-D)
- sex-1 (Steroid hormone receptor family member cnr14)
- prp-8 (Pre-mRNA-splicing factor 8 homolog)
- pola-1 (DNA polymerase)
- let-502 (Rho-associated protein kinase let-502)
- pole-1 (DNA polymerase epsilon catalytic subunit)
- lex-1 (Tat-binding homolog 7)
- inx-3 (Innexin-3)
- trr-1 (Transcription-associated protein 1)
- lin-54 (CRC domain-containing protein;Protein lin-54)
- him-1 (Structural maintenance of chromosomes protein 1)
- ctr-9 (RNA polymerase-associated protein CTR9)
- mes-4 (Histone-lysine N-methyltransferase mes-4)
- cya-1 (G2/mitotic-specific cyclin-A1)
- thoc-2 (THO complex subunit 2)
- cdl-1 (Histone RNA hairpin-binding protein)
- apc-17 (Anaphase-promoting complex subunit 1)
- hmp-1 (Alpha-catenin-like protein hmp-1;Vinculin)
- phf-10 (PHD finger protein 10;PHD-type domain-containing protein)
- zen-4 (Kinesin-like protein)
- scc-3 (Cohesin subunit scc-3)
- sftb-1 (Splicing factor 3B subunit 1 domain-containing protein)
- lat-1 (Latrophilin-like protein 1)
- dpy-27 (Chromosome condensation protein dpy-27)
- cbp-1 (Protein cbp-1)
- dcap-2 (m7GpppN-mRNA hydrolase dcap-2)
- scc-1 (Sister chromatid cohesion protein 1)
- cyk-4 (Rac GTPase-activating protein 1)
- cht-1 (putative endochitinase)
- ced-9 (Apoptosis regulator ced-9)
- ced-4 (Cell death protein 4)
- xpc-1 (XPC (Xeroderma Pigmentosum group C) DNA repair gene homolog)
- klp-19 (Kinesin-like protein klp-19)
- sin-3 (Paired amphipathic helix protein sin-3)
- nmy-2 (Myosin-11)
- tim-1 (Protein timeless homolog)
- lin-35 (Retinoblastoma-like protein homolog lin-35)
- let-418 (Protein let-418)
- pig-1 (Maternal embryonic leucine zipper kinase)
- bmk-1 (Kinesin-like protein)
- ani-1 (Anillin-like protein 1)
- snrp-200 (U5 small nuclear ribonucleoprotein 200 kDa helicase)
- unc-71 (Disintegrin and metalloproteinase domain-containing protein unc-71)
- mdt-8 (Mediator of RNA polymerase II transcription subunit 8)
- unc-59 (Septin)
- npp-10 (Nuclear pore complex protein Nup98)

Gene list: protein kinase activator activity (GO:0030295)
